# MKC-1

Organism: Homo sapiens
Source: Harmonizome dataset DGIdb Drug Targets 2026
Set type: drug
Association: protein-drug associations by data aggregation and curation
Measurement: association by data aggregation

Genes (11):
IPO8, IPO9, IPO7, IPO4, IPO11, IPO13, CDK4, CDK1, TUBB1, CDK2, TUBB

Link: https://dgidb.org/results?searchType=drug&searchTerms=MKC-1
